# CTA-363E6.7

Organism: Homo sapiens
Source: miEAA, NPInter mature

microRNAs (3):
- hsa-miR-4782-5p
- hsa-miR-495-3p
- hsa-miR-5688
